Organism: Homo sapiens
Source: Enrichr library Rare Diseases GeneRIF ARCHS4 Predictions
Set type: genes associated with a disease
Resource: https://www.ncbi.nlm.nih.gov/gene/about-generif

Genes (199):
ABI3BP, ACTN1, ACVRL1, ADAM33, ADAM9, ADAMTS1, ADAMTS2, ADAMTS7, ADGRA2, ADGRF5, ADGRL4, AFAP1, ANGPTL2, ARHGAP31, ARHGEF17, ATP2B4, BCAR1, BGN, BMP1, BMPR2, C1QTNF1, C1QTNF5, C1R, C1S, CALD1,
CALU, CAV1, CAVIN1, CCDC80, CCN1, CCN2, CD151, CD248, CD81, CDC42BPB, CDC50A, CDH11, CDH5, CKAP4, CLEC14A, CLIC4, CLMP, CNOT12, COL12A1, COL15A1, COL16A1, COL18A1, COL1A1, COL1A2, COL3A1,
COL4A2, COL5A1, COL5A2, COL6A1, COL6A2, COL6A3, CREB3L1, CRIM1, CYBRD1, DAB2, DCHS1, DDR2, DKK3, DLC1, DOCK1, DOCK6, ECE1, ECSCR, EFEMP1, EFEMP2, EHD2, EMILIN1, EMP1, ENG, EPAS1,
EVC, EXT1, FAM114A1, FBLIM1, FBLN2, FBLN5, FERMT2, FKBP10, FKBP9, FN1, FNDC3B, FRMD6, FSTL1, FZD4, GAS6, GASK1B, GNG12, HEG1, HSPG2, HTRA1, HYAL2, IGFBP4, IGFBP7, IL6ST, ITGA5,
ITGAV, ITGB1, ITGB5, ITPRIPL2, JCAD, KANK2, KIF13A, KIRREL1, LAMA2, LAMA4, LAMB1, LAMB2, LAMC1, LIMS2, LOXL2, LRP1, LRRC32, LTBP1, LTBP2, MAP4, MCAM, MFGE8, MMP14, MMP2, MMRN2,
MRC2, MRGPRF, MXRA7, MXRA8, MYL9, MYLK, MYO1C, MYOF, NBL1, NDST1, NFE2L1, NIBAN2, NID1, NID2, NTN4, OSMR, PALLD, PALM2AKAP2, PARVA, PDGFRB, PHLDB1, PLOD1, PLXND1, PODN, PPFIBP1,
PRRX1, PTPN21, PTPRB, PTPRM, PXDC1, PXDN, RAB11FIP5, RAI14, RBMS2, RCN3, RECK, ROBO4, RPS6KA2, RRAS, SAMD4A, SASH1, SEC24D, SELENON, SERPINH1, SH3PXD2A, SH3PXD2B, SLC12A4, SLIT3, SMTN, SNX33,
SPARC, SPTBN1, SRPX, SSC5D, SYNPO, TAGLN, TANC1, TEAD1, TEK, TGFB1I1, TGFBR2, THBS1, THSD4, TIE1, TIMP2, TNS1, TNS2, TPM4, TRAM2, TSPAN9, VASN, VEGFC, VWF, ZCCHC24

Gene list: Pulmonary artery agenesis
